Relations of Homo sapiens PLXNA3 in curated interaction databases, through Pathway Commons

PLXNA3 interacts with ACTR5 (IntAct/BioGRID) [PMID 26496610]; APOM (BioGRID) [PMID 33961781]; ASIC4 (BioGRID) [PMID 33961781]; BAG3 (IntAct/BioGRID) [PMID 26496610]; BAG6 (IntAct/BioGRID) [PMID 26496610]; BRICD5 (BioGRID) [PMID 33961781]; BTNL2 (BioGRID) [PMID 33961781]; C1QB (BioGRID) [PMID 33961781]; C1orf54 (BioGRID) [PMID 33961781]; CA6 (BioGRID) [PMID 33961781]; CBFA2T3 (IntAct) [PMID 20138877]; CBLN4 (BioGRID) [PMID 33961781]; CCDC22 (IntAct/BioGRID) [PMID 26496610]; CEACAM8 (BioGRID) [PMID 33961781]; CLEC12B (BioGRID) [PMID 33961781]; CLEC2B (BioGRID) [PMID 33961781]; CNTROB (IntAct/BioGRID) [PMID 26496610]; CRISP2 (BioGRID) [PMID 33961781]; CSNK2B (IntAct/BioGRID) [PMID 21900206]; CST9L (BioGRID) [PMID 33961781]; DEFB135 (BioGRID) [PMID 33961781]; DNASE1L1 (BioGRID) [PMID 33961781]; EDDM3A (BioGRID) [PMID 33961781]; EDDM3B (BioGRID) [PMID 33961781]; EPHA7 (BioGRID) [PMID 33961781].
PLXNA3 interacts with EXOSC2 (IntAct/BioGRID) [PMID 26496610]; FBXO2 (BioGRID) [PMID 33961781]; FIBIN (BioGRID) [PMID 33961781]; FMOD (BioGRID) [PMID 33961781]; GAK (IntAct/BioGRID) [PMID 26496610]; GALNT10 (BioGRID) [PMID 33961781]; GGH (BioGRID) [PMID 33961781]; GPIHBP1 (BioGRID) [PMID 33961781]; HLA-DQA1 (BioGRID) [PMID 33961781]; HLA-E (IntAct/BioGRID) [PMID 26186194, 28514442, 33961781]; HLA-G (BioGRID) [PMID 33961781]; HSF2 (IntAct/BioGRID) [PMID 26496610]; HYOU1 (BioGRID) [PMID 33961781]; IDS (BioGRID) [PMID 33961781]; IGLL5 (BioGRID) [PMID 33961781]; IL5RA (BioGRID) [PMID 33961781]; ISLR (BioGRID) [PMID 33961781]; KIF21A (IntAct/BioGRID) [PMID 26496610]; KLC4 (IntAct/BioGRID) [PMID 26496610]; KLK3 (BioGRID) [PMID 33961781]; KLRC1 (BioGRID) [PMID 33961781]; LY86 (BioGRID) [PMID 33961781]; LYPD4 (BioGRID) [PMID 33961781]; LYZL1 (BioGRID) [PMID 33961781]; MAPK8IP2 (IntAct/BioGRID) [PMID 21900206].
PLXNA3 interacts with MFAP4 (BioGRID) [PMID 33961781]; MKNK2 (IntAct/BioGRID) [PMID 26496610]; MLH1 (IntAct/BioGRID) [PMID 26496610]; MTDH (BioGRID) [PMID 22199357]; NRG1 (BioGRID) [PMID 33961781]; OAZ1 (IntAct/BioGRID) [PMID 26496610]; PABPC1 (IntAct) [PMID 26496610]; PARD6A (IntAct/BioGRID) [PMID 26496610]; PCDHB15 (IntAct/BioGRID) [PMID 26496610]; PCDHB3 (BioGRID) [PMID 33961781]; POLK (IntAct/BioGRID) [PMID 26496610]; PPP2CB (IntAct/BioGRID) [PMID 21900206]; PSMD14 (BioGRID) [PMID 30745168]; PTCH1 (BioGRID) [PMID 33961781]; PTPRK (BioGRID) [PMID 26186194]; SCGB1D1 (IntAct/BioGRID) [PMID 28514442, 33961781]; SCGB2A1 (BioGRID) [PMID 33961781]; SCGB2A2 (IntAct/BioGRID) [PMID 28514442]; SDF2L1 (BioGRID) [PMID 33961781]; SFTPC (BioGRID) [PMID 33961781]; SGTB (IntAct/BioGRID) [PMID 26496610]; SIRPD (BioGRID) [PMID 33961781]; SLURP1 (BioGRID) [PMID 33961781]; SMC6 (IntAct/BioGRID) [PMID 26496610]; SMN1 (IntAct/BioGRID) [PMID 21900206].
PLXNA3 interacts with SMN2 (IntAct/BioGRID) [PMID 21900206]; SPATS2L (IntAct/BioGRID) [PMID 26496610]; SPX (BioGRID) [PMID 33961781]; ST8SIA4 (BioGRID) [PMID 33961781]; SYNCRIP (IntAct/BioGRID) [PMID 26496610]; TAFAZZIN (BioGRID) [PMID 33961781]; TGOLN2 (BioGRID) [PMID 35696571]; TK1 (IntAct/BioGRID) [PMID 21900206]; TMEM106A (BioGRID) [PMID 33961781]; TMPRSS2 (BioGRID) [PMID 34709727]; TMPRSS4 (BioGRID) [PMID 34709727]; TOP3B (BioGRID) [PMID 35748872]; TRIM55 (IntAct/BioGRID) [PMID 31391242]; TRIM63 (IntAct/BioGRID) [PMID 31391242]; TRIM67 (BioGRID) [PMID 36215168]; USF1 (IntAct/BioGRID) [PMID 26496610].
PLXNA3 is in a complex with FARP2 (CORUM) [PMID 16286926]; NRP1 (CORUM) [PMID 10520995, 16286926]; RANBP9 (CORUM) [PMID 16672672].